198 min post first-cleavage Ce
Caenorhabditis elegans, WormBase development annotations

The time period encompassing the 198th minute post first cleavage at 20 Centigrade with respect to Sulston's lineage tree.

Identifier: WBls:0000309
Parent terms: is a occurrent; is a C. elegans life stage occurring during gastrulation; part of gastrulating embryo Ce

Genes expressed at this stage: WBPaper00040986 (111):
- alr-1 (Homeobox ARX homolog alr-1)
- aptf-4 (Transcription factor aptf-4)
- attf-2 (AT hook Transcription Factor family)
- attf-4 (AT hook-containing protein attf-4)
- B0310.2 (C2H2-type domain-containing protein;Putative zinc finger protein B0310.2)
- C25D7.10 (TPT domain-containing protein)
- C50F7.5 (Basic proline-rich protein)
- cdc-5L (Cell division cycle 5-like protein)
- ceh-16 (Homeobox protein engrailed-like ceh-16)
- ceh-21 (Homeobox protein ceh-21)
- ceh-27 (Homeobox domain-containing protein)
- ceh-36 (Homeobox protein ceh-36)
- ceh-41 (Homeobox domain-containing protein)
- ceh-43 (Homeobox domain-containing protein;Homeobox protein ceh-43)
- ceh-6 (Homeobox protein ceh-6)
- cep-1 (Transcription factor cep-1)
- cnd-1 (Neurogenic differentiation factor 1)
- cwn-1 (Protein Wnt-1)
- dhhc-10 (Palmitoyltransferase)
- die-1 (C2H2-type domain-containing protein)
- dmd-4 (Doublesex- and mab-3-related transcription factor dmd-4)
- dpl-1 (Transcription factor dpl-1)
- dpy-31 (Zinc metalloproteinase dpy-31)
- dsl-1 (Delta-like protein dsl-1)
- eef-1A.1 (Elongation factor 1-alpha)
- egl-27 (Egg-laying defective protein 27;GATA-type domain-containing protein)
- egl-5 (Homeobox protein egl-5)
- elt-1 (GATA-type domain-containing protein;Transcription factor elt-1)
- elt-2 (Transcription factor elt-2)
- elt-6 (Transcription factor elt-6)
- eor-1 (C2H2-type domain-containing protein;Zinc finger protein)
- F16B12.6 (DUF7747 domain-containing protein)
- F21D5.9 (C2H2-type domain-containing protein)
- fkh-4 (Forkhead box protein fkh-4)
- gadr-1 (pseudo)
- glp-1 (glp-1/Notch intracellular domain)
- his-72 (Histone H3.3 type 2)
- hlh-1 (Myoblast determination protein 1 homolog)
- hlh-16 (BHLH domain-containing protein)
- hlh-26 (Helix-loop-helix protein 26)
- hlh-3 (Helix-loop-helix protein 3)
- hmg-1.2 (High mobility group protein 1.2)
- hmg-11 (HMG)
- hnd-1 (Hand transcription factor 1)
- hsp-3 (Heat shock 70 kDa protein C)
- irx-1 (Putative iroquois-class homeodomain protein irx-1)
- isw-1 (Chromatin-remodeling complex ATPase chain isw-1)
- lgmn-1 (legumain)
- lin-1 (ETS domain-containing protein)
- lin-11 (Protein lin-11)
- lin-13 (Zinc finger protein lin-13)
- lin-26 (Transcription factor lin-26)
- lin-32 (Protein lin-32)
- lin-39 (Homeobox protein lin-39)
- lir-2 (C2H2-type domain-containing protein)
- lsy-27 (Zinc finger protein lsy-27)
- mab-5 (Homeobox protein mab-5)
- madf-10 (MADF domain-containing protein)
- mel-28 (Protein mel-28)
- mep-1 (MOG interacting and ectopic P-granules protein 1)
- mir-57 (ncRNA)
- mml-1 (BHLH domain-containing protein;Protein WBSCR14 homolog)
- mnm-2 (Zinc finger protein mnm-2)
- moe-3 (CCCH-type zinc finger protein moe-3)
- myrf-2 (Myelin regulatory factor homolog 2, N-terminal)
- nfyb-1 (Nuclear transcription factor Y subunit nfyb-1)
- nhr-171 (Nuclear receptor domain-containing protein)
- nhr-2 (Nuclear hormone receptor family member nhr-2)
- nhr-23 (Nuclear hormone receptor family member nhr-23)
- nhr-25 (Nuclear hormone receptor family member nhr-25)
- nhr-49 (NR LBD domain-containing protein;Nuclear hormone receptor family member nhr-49)
- nhr-57 (Nuclear hormone receptor family member nhr-57)
- nhr-67 (Nuclear hormone receptor family member nhr-67)
- nhr-68 (NR LBD domain-containing protein;Nuclear hormone receptor family member nhr-68)
- nhr-69 (Nuclear hormone receptor family member nhr-69)
- nhr-79 (Nuclear hormone receptor family member nhr-79;Nuclear receptor domain-containing protein)
- nob-1 (Homeobox protein nob-1)
- pal-1 (Homeobox protein pal-1)
- pax-3 (Paired box protein 3 homolog)
- pbrm-1 (Bromo domain-containing protein;HMG box domain-containing protein)
- pes-1 (Forkhead box protein pes-1)
- pgp-2 (ABC-type xenobiotic transporter)
- pgp-3 (Multidrug resistance protein pgp-3)
- pha-4 (Defective pharyngeal development protein 4)
- pros-1 (Homeobox protein prospero homolog 1)
- R144.3 (C2H2-type domain-containing protein)
- rbm-26 (C3H1-type domain-containing protein;RRM domain-containing protein)
- ref-1 (Regulator of fusion ref-1)
- ref-2 (Zinc finger transcription factor ref-2)
- saeg-2 (Suppressor of activated egl-4 protein 2)
- sdz-28 (BTB domain-containing protein)
- sdz-38 (C2H2-type domain-containing protein)
- sea-1 (T-box transcription factor 18)
- skr-8 (Skp1-related protein)
- sma-9 (Transcription factor sma-9)
- sup-37 (C2H2-type domain-containing protein)
- swsn-7 (ARID domain-containing protein;SWI/SNF chromatin remodeling complex subunit swsn-7)
- T22C8.3 (C2H2-type domain-containing protein)
- tbx-11 (Putative T-box protein 11)
- tbx-35 (T-box transcription factor tbx-35)
- tbx-38 (T-box protein 38)
- tbx-8 (T-box transcription factor tbx-8)
- tbx-9 (T-box transcription factor tbx-9)
- tlp-1 (Zinc finger protein tlp-1)
- tps-2 (Alpha,alpha-trehalose-phosphate synthase;Trehalose-6-phosphate phosphatase C-terminal domain-containing protein)
- ttx-3 (LIM/homeobox protein ttx-3)
- unc-130 (Forkhead box protein unc-130)
- vab-7 (Homeobox protein vab-7)
- zip-8 (bZIP transcription factor 8)
- zip-9 (BZIP domain-containing protein)
- ZK185.1 (C2H2-type domain-containing protein;Coiled-coil domain-containing protein 52)
